Relations of Homo sapiens TSLP in curated interaction databases, through Pathway Commons

TSLP interacts with APP (BioGRID) [PMID 21244100, 21832049]; CRLF2 (HPRD) [PMID 10881176, 10974032, 11418668]; FBXO7 (BioGRID) [PMID 27503909]; IKBKG (IntAct/BioGRID) [PMID 20098747]; IL7R (HPRD) [PMID 10881176, 10974032, 11418668]; PRNP (IntAct/BioGRID) [PMID 18482256]; STAT3 (HPRD) [PMID 11418668]; STAT5A (HPRD) [PMID 11418668].